KLK3 (Homo sapiens): relations recorded in curated interaction databases

KLK3 interacts with A2M (IntAct/BioGRID/HPRD) [PMID 1702714, 8583572, 25241761]; ACP3 (BioGRID) [PMID 24981860]; ADAM21 (BioGRID) [PMID 33961781]; ADAMTS7 (BioGRID) [PMID 33961781]; ADGRG2 (HPRD) [PMID 15174051]; ADRA1B (HPRD) [PMID 15174051]; AGA (HPRD) [PMID 15174051]; AHSG (HPRD) [PMID 15174051]; ALB (IntAct/BioGRID/HPRD) [PMID 15174051]; AMPD3 (HPRD) [PMID 15174051]; AP1M1 (HPRD) [PMID 15174051]; AP4E1 (HPRD) [PMID 15174051]; APOA1 (HPRD) [PMID 15174051]; APOA2 (HPRD) [PMID 15174051]; APOA4 (HPRD) [PMID 15174051]; APOC1 (HPRD) [PMID 15174051]; APOC2 (HPRD) [PMID 15174051]; APOC3 (HPRD) [PMID 15174051]; APOE (HPRD) [PMID 15174051]; AR (BIND/IntAct/BioGRID) [PMID 15542435, 16137620, 17426252, 19345326, 25241761]; ATF2 (BIND) [PMID 15546613]; ATM (HPRD) [PMID 15174051]; AZGP1 (BioGRID) [PMID 24981860]; BBC3 (HPRD) [PMID 15174051]; BLVRA (BIND) [PMID 16137620].
KLK3 interacts with C1orf174 (BioGRID) [PMID 33961781]; CABLES1 (HPRD) [PMID 15174051]; CAMTA1 (HPRD) [PMID 15174051]; CARM1 (BIND) [PMID 16137620]; CDC45 (HPRD) [PMID 15174051]; CDC6 (BIND) [PMID 16109380]; CDCP1 (HPRD) [PMID 15174051]; CEP44 (HPRD) [PMID 15174051]; CFB (HPRD) [PMID 15174051]; CFD (HPRD) [PMID 15174051]; CFH (HPRD) [PMID 15174051]; CHKB (HPRD) [PMID 15174051]; CHST14 (BioGRID) [PMID 33961781]; CLCA2 (HPRD) [PMID 15174051]; CLDN11 (BIND) [PMID 15924147]; CNOT1 (HPRD) [PMID 15174051]; CRB1 (HPRD) [PMID 15174051]; CREBBP (BIND) [PMID 15829968]; CROT (HPRD) [PMID 15174051]; CST3 (HPRD) [PMID 15174051]; CTNNB1 (BIND) [PMID 15829968]; CTSL (HPRD) [PMID 15174051]; DCAF6 (BioGRID) [PMID 36688959]; DCD (HPRD) [PMID 15174051]; DCK (BioGRID) [PMID 33961781].
KLK3 interacts with DERL1 (HPRD) [PMID 15174051]; DGKG (HPRD) [PMID 15174051]; DHH (BioGRID) [PMID 33961781]; DICER1 (HPRD) [PMID 15174051]; DIDO1 (BioGRID) [PMID 33961781]; DMD (HPRD) [PMID 15174051]; E2F4 (BIND) [PMID 11799067, 15525513, 15782160]; EDEM2 (BioGRID) [PMID 33961781]; EGLN3 (BioGRID) [PMID 33961781]; EP300 (BIND) [PMID 16137620]; EPOR (HPRD) [PMID 10374881]; F2 (HPRD) [PMID 15174051]; F7 (HPRD) [PMID 15174051]; FGA (HPRD) [PMID 15174051]; FGFR3 (BioGRID) [PMID 33961781]; FN1 (IntAct/BioGRID/HPRD) [PMID 9016396, 15174051, 25241761]; FRAS1 (BioGRID) [PMID 33961781]; FUT11 (BioGRID) [PMID 33961781]; GABBR1 (HPRD) [PMID 15174051]; GARIN5B (HPRD) [PMID 15174051]; GCN1 (HPRD) [PMID 15174051]; GFAP (HPRD) [PMID 15174051]; GJC2 (HPRD) [PMID 15174051]; GRAP2 (HPRD) [PMID 15174051]; GRN (BioGRID) [PMID 33961781].
KLK3 interacts with GSN (HPRD) [PMID 15174051]; HAT1 (IntAct/BioGRID) [PMID 24981860]; HMGA1 (BIND) [PMID 15924147]; HP (HPRD) [PMID 15174051]; HPX (HPRD) [PMID 15174051]; HSPA5 (BioGRID) [PMID 26186194]; IGDCC4 (HPRD) [PMID 15174051]; IGFBP3 (HPRD) [PMID 10218588]; IGHG1 (IntAct/HPRD) [PMID 15174051]; IGKC (HPRD) [PMID 15174051]; IL17RA (BioGRID) [PMID 33961781]; ITGA2 (HPRD) [PMID 15174051]; ITGA7 (BioGRID) [PMID 33961781]; ITGB5 (HPRD) [PMID 15174051]; ITIH1 (HPRD) [PMID 15174051]; ITPA (BioGRID) [PMID 33961781]; JARID2 (HPRD) [PMID 15174051]; JUN (BIND) [PMID 15546613]; KAT5 (BIND) [PMID 15829968]; KCNMA1 (HPRD) [PMID 15174051]; KRT1 (HPRD) [PMID 15174051]; KRT10 (HPRD) [PMID 15174051]; KRT13 (HPRD) [PMID 15174051]; KRT14 (HPRD) [PMID 15174051]; KRT16 (HPRD) [PMID 15174051].
KLK3 interacts with KRT5 (HPRD) [PMID 15174051]; KRT6A (HPRD) [PMID 15174051]; KRT6B (HPRD) [PMID 15174051]; KRT9 (HPRD) [PMID 15174051]; LAT (HPRD) [PMID 15174051]; LDB3 (HPRD) [PMID 15174051]; LRP5 (BioGRID) [PMID 33961781]; LRP6 (BioGRID) [PMID 33961781]; MBD3 (BIND) [PMID 14633992]; MCM5 (BIND) [PMID 16109380]; MECP2 (BIND) [PMID 14633992]; MED1 (BIND) [PMID 16137620]; MIA2 (HPRD) [PMID 15174051]; MIF4GD (IntAct/BioGRID) [PMID 26186194, 28514442, 33961781]; MSMB (BioGRID) [PMID 24981860]; MYL4 (HPRD) [PMID 15174051]; NAGLU (BioGRID) [PMID 33961781]; NCOA1 (BIND) [PMID 16137620]; NCOA2 (BIND) [PMID 16137620]; NCOA3 (BIND/HPRD) [PMID 15174051, 16137620]; NLRC4 (HPRD) [PMID 15174051]; NPHS1 (HPRD) [PMID 15174051]; NXPH2 (BioGRID) [PMID 33961781]; OBSL1 (HPRD) [PMID 15174051]; OR2T6 (HPRD) [PMID 15174051].
KLK3 interacts with OR3A2 (HPRD) [PMID 15174051]; OR8D2 (HPRD) [PMID 15174051]; ORC1 (BIND) [PMID 16109380]; ORC2 (BIND) [PMID 15910003, 16109380]; ORC4 (BIND) [PMID 16109380]; PALB2 (HPRD) [PMID 15174051]; PCDH1 (HPRD) [PMID 15174051]; PCED1B (HPRD) [PMID 15174051]; PDE4B (HPRD) [PMID 15174051]; PDZRN4 (HPRD) [PMID 15174051]; PEG3 (HPRD) [PMID 15174051]; PF4V1 (HPRD) [PMID 15174051]; PLA2G4F (HPRD) [PMID 15174051]; PLAG1 (HPRD) [PMID 15174051]; PLG (HPRD) [PMID 10604721]; PLXNA3 (BioGRID) [PMID 33961781]; POLR2A (BIND) [PMID 15542435, 15899964]; POU6F2 (HPRD) [PMID 15174051]; PPBP (HPRD) [PMID 15174051]; PRG4 (HPRD) [PMID 15174051]; PRSS3 (HPRD) [PMID 15174051]; PRTN3 (BioGRID) [PMID 33961781]; PTHLH (HPRD) [PMID 8753751]; PZP (HPRD) [PMID 1702714]; QTRT2 (HPRD) [PMID 15174051].
KLK3 interacts with RANBP2 (HPRD) [PMID 15174051]; RANBP3 (HPRD) [PMID 15174051]; RBL2 (BIND) [PMID 15525513]; RESF1 (HPRD) [PMID 15174051]; RLF (HPRD) [PMID 15174051]; RPS27A (BioGRID) [PMID 26186194, 28514442]; RUVBL1 (BIND) [PMID 15829968]; RYR2 (HPRD) [PMID 15174051]; SACS (HPRD) [PMID 15174051]; SCAF1 (HPRD) [PMID 15174051]; SCN5A (HPRD) [PMID 15174051]; SEC61B (HPRD) [PMID 15174051]; SEH1L (BioGRID) [PMID 24981860]; SEMA4G (BioGRID) [PMID 33961781]; SEMA6B (BioGRID) [PMID 33961781]; SEMA6C (HPRD) [PMID 15174051]; SEMG1 (BioGRID/HPRD) [PMID 11027412, 24981860]; SEMG2 (BioGRID/HPRD) [PMID 11027412, 24981860]; SERPINA1 (BioGRID/HPRD) [PMID 1702714, 11317942]; SERPINA3 (IntAct/HPRD) [PMID 11317942, 22806587]; SERPINA5 (BioGRID/HPRD) [PMID 7509746, 8665956]; SERPINB13 (BIND) [PMID 15829968]; SERPING1 (HPRD) [PMID 15174051]; SETX (HPRD) [PMID 15174051]; SGO2 (HPRD) [PMID 15174051].
KLK3 interacts with SH3BP5 (HPRD) [PMID 15174051]; SLA2 (HPRD) [PMID 15174051]; SLC1A5 (HPRD) [PMID 15174051]; SLC25A13 (HPRD) [PMID 15174051]; SLC9A8 (HPRD) [PMID 15174051]; SLPI (HPRD) [PMID 7539415]; SORBS3 (HPRD) [PMID 15174051]; SP1 (BIND) [PMID 15838506]; SPAST (HPRD) [PMID 15174051]; SPATA31A7 (HPRD) [PMID 15174051]; ST13 (HPRD) [PMID 15174051]; TAF1 (BIND) [PMID 15899964, 15988478]; TBP (BIND) [PMID 16137620]; TEX101 (IntAct/BioGRID) [PMID 30097533]; THRAP3 (HPRD) [PMID 15174051]; TIAM1 (HPRD) [PMID 15174051]; TLN2 (HPRD) [PMID 15174051]; TMEM115 (HPRD) [PMID 15174051]; TMEM69 (BioGRID) [PMID 33961781]; TP53 (BIND) [PMID 16009130]; TP73 (BIND) [PMID 15893728]; TRAPPC11 (HPRD) [PMID 15174051]; TSC22D1 (HPRD) [PMID 15174051]; TTN (HPRD) [PMID 15174051]; TTPAL (HPRD) [PMID 15174051].
KLK3 interacts with TTR (HPRD) [PMID 15174051]; UBA52 (IntAct/BioGRID) [PMID 26186194, 28514442]; UBB (BioGRID) [PMID 26186194, 28514442]; UBC (BioGRID) [PMID 26186194, 28514442]; VWDE (BioGRID) [PMID 33961781]; XRCC5 (BIND) [PMID 15910003]; ZNF232 (HPRD) [PMID 15174051]; ZNF292 (HPRD) [PMID 15174051]; ZNF550 (BioGRID) [PMID 33961781]; ZNG1C (BioGRID) [PMID 33961781].
KLK3 is in a complex with SCG2 (CORUM) [PMID 17253189]; SERPINA5 (CORUM) [PMID 17253189].